Organism: Homo sapiens
Source: DisGeNET, curated associations
Class: Neoplastic Process

Associated genes (29):
- ABL1 (ABL proto-oncogene 1, non-receptor tyrosine kinase): score 0.80; CGI, CTD, ORPHANET; 3 papers
- BCR (BCR activator of RhoGEF and GTPase): score 0.70; CTD, ORPHANET; 3 papers
- JAK2 (Janus kinase 2): score 0.50; CGI; 0 papers
- SETBP1 (SET binding protein 1): score 0.50; CGI, UNIPROT; 1 papers
- ASXL1 (ASXL transcriptional regulator 1): score 0.45; CGI; 0 papers
- CSF3R (colony stimulating factor 3 receptor): score 0.44; CGI; 0 papers
- NRAS (NRAS proto-oncogene, GTPase): score 0.44; CGI; 0 papers
- BRAF (B-Raf proto-oncogene, serine/threonine kinase): score 0.43; CGI; 0 papers
- RUNX1 (RUNX family transcription factor 1): score 0.40; ORPHANET; 1 papers
- IFNA2 (interferon alpha 2): score 0.40; CTD; 3 papers
- PRTN3 (proteinase 3): score 0.40; CTD; 1 papers
- WT1 (WT1 transcription factor): score 0.40; CTD; 1 papers
- PRAME (PRAME nuclear receptor transcriptional regulator): score 0.38; CTD; 1 papers
- GSTP1 (glutathione S-transferase pi 1): score 0.36; CTD; 1 papers
- TERT (telomerase reverse transcriptase): score 0.36; CTD; 1 papers
- ALOX5 (arachidonate 5-lipoxygenase): score 0.35; CTD; 2 papers
- MAPK14 (mitogen-activated protein kinase 14): score 0.35; CTD; 1 papers
- HMMR (hyaluronan mediated motility receptor): score 0.32; CTD; 1 papers
- PER2 (period circadian regulator 2): score 0.32; CTD; 1 papers
- BMAL1 (basic helix-loop-helix ARNT like 1): score 0.31; CTD; 1 papers
- CA9 (carbonic anhydrase 9): score 0.31; CTD; 1 papers
- CRY2 (cryptochrome circadian regulator 2): score 0.31; CTD; 1 papers
- PER3 (period circadian regulator 3): score 0.31; CTD; 1 papers
- BIRC5 (baculoviral IAP repeat containing 5): score 0.30; CTD; 1 papers
- CRY1 (cryptochrome circadian regulator 1): score 0.30; CTD; 1 papers
- HSPA5 (heat shock protein family A (Hsp70) member 5): score 0.30; CTD; 1 papers
- PER1 (period circadian regulator 1): score 0.30; CTD; 1 papers
- DDX41 (DEAD-box helicase 41): score 0.30; GENOMICS_ENGLAND; 1 papers
- ETNK1 (ethanolamine kinase 1): score 0.30; CGI; 0 papers

Disease: Myeloid Leukemia, Chronic
UMLS: C0023473
